# EPAS1 (endothelial PAS domain protein 1)

Organism: Homo sapiens
Source: ChEA3 tissue library, endocrine glands
Content: genes co-expressed with the factor in samples of this tissue

Co-expressed genes (300):
SBF1, RP11-15J10.8, MAN2B2, KMT5B, UBAP1L, SP3, PTPN5, CDC42P6, LRRC7, RP11-157L3.11, BMS1P17, GLYAT, VHL, WDR81, AC011530.4, PIK3C2B, SPAG11B, OR1N2, RP11-428O23.1, SUMO2P3, EPPIN, CH17-8C20.4, CHRDL2, RPS11P1, HNRNPUP1,
PRF1, RP11-718B12.1, RP11-87C12.2, PLSCR1, RP11-104C4.6, RBMXP2, ZBTB46, IFI27, LGALS9C, NCOA5, KLF13, AC011380.8, TIMD4, NOS3, PTPRB, INO80D, CRNKL1, C11orf24, RP11-58K22.2, KLC1, CDNF, AC092610.12, LGALS9, CTD-2331H12.8, DIPK2B,
LIMD2, KCNC4, TRIM31, PLAAT4, RP11-669B18.1, MED15, RP11-216N14.7, SPATA2P1, RP11-216M21.1, DCDC1, NRDC, GGNBP2, TNS1, CPLX4, BRMS1, RNF208, AC009299.4, FOXO6, MYBBP1A, RP11-378G13.2, DTNBP1, TIMP3, RNFT1, TCF21, NPM1P27,
L3MBTL4, PFKFB2, LIFR, PTPN6, RXFP1, SLC12A8, RAPH1, IGFL4, FXR2, CHCHD2P9, FABP3, CDK13, NPDC1, MKNK2, PARM1, CTD-2568A17.1, HEPHL1, SFR1, TMEM256-PLSCR3, CCDC74BP1, DOCK5, PODXL, LIMK2, C8orf82, ADCY2,
CUBN, DHX8, KDM4B, KLHL4, SCTR, TAF10, CAT, RP11-613M10.9, DNAJC17, PITPNB, TMEM35A, GOLGA4, HECTD4, SAMD9L, RBMS2, RP1-217P22.2, GPX1P2, SPARCL1, RP11-484L7.2, SPAG16, RP11-536C10.3, OGDH, PRMT7, RNF222, ARHGAP31,
TRDMT1, SETBP1, ALOX12P2, RAPSN, PSKH1, TMT1A, MED13L, SLC7A6, NDP, CNOT1, CYBRD1, GPR141, RP11-815N9.2, FBXO16, KDR, NR3C2, TMEM150B, PAIP1, GFPT1, ABLIM1, CTRL, SNED1, NOS2, SNTB2, CTD-2290C23.1,
ATP5F1AP2, KDM2A, TRIM4, HECTD1, IFI30, AXIN2, ARID1B, CHIAP2, SETD1A, ZMIZ1, SPAG9, UGT8, CCDC137, ADAM32, PRKCH, ARHGEF17, LRP8, NBPF11, CSTL1, BTBD7, UBE2D2, RBM47, A2M, RPL37P2, SASH1,
VPS13D, ZBTB20, SLC22A5, ARHGEF15, MEAF6, ELMO1, COL4A4, NIPAL2, PLEKHH1, MAGEA6, CD6, SZT2, IRS1, RP11-75L1.2, RTL6, AL023806.1, RFTN1, GLUD2, TMEM64, HIPK3, PRDM16, MARK3, SLCO2A1, NGDN, NFIA,
SLC20A2, ACE2, HSPG2, AHCYL2, AFF1, TMEM181, NPHP4, ZBTB24, NYAP2, RP11-763B22.3, RALGAPA2, SGK3, MGP, BLTP1, ADGRA2, SNX33, TBCB, RBM26, LIPG, ZNF808, NSMCE3, GALNT17, KMT2C, DOT1L, TRAPPC10,
RPL15P2, CAMKK2, GRAMD1A, RPL29P12, NEBL, IGSF9B, ESS2, PHLPP2, RPSAP36, PRDM11, WDR72, KDM4D, FBXO42, FBXO21, LGMNP1, MBD4, ADD3, ISM1, MATK, SETD6, FER, NHLRC3, MIER3, LRIG1, SYNE3,
ANKRD27, USP29, CDKL2, ACTR3B, DCLK2, SLA, JDP2, SMAD6, NBPF8, USP9X, RREB1, FBXO24, SCUBE3, HERC1, PTPRS, RP11-542C16.2, NPNT, TSHZ3, SPART, PNLIPP1, PLPP1, OXCT2P1, BGLAP, GIMAP6, SPAG8,
OXCT2, NEK4, ATOH8, NOTCH1, CCDC125, SCN4B, VWF, ARHGAP27, PRKD2, SIN3A, DMXL1, SPEN, ATXN1, HEG1, AP000857.2, ARHGAP21, SKI, FKBP5, TRMT9B, TNRC18, FBXL3, AAK1, PTPRG, AKAP13, PDGFRB
